Organism: Homo sapiens
Source: DIANA-TarBase v9

Targets supported by HITS-CLIP (666):
TRPC5, VPS13D, VCPIP1, FMR1, MINK1, ATP6V0E1, KIF5A, PSME4, PNISR, SBNO1, MBTD1, ZNF462, GAP43, ENSG00000289694, MRPS22, SYNCRIP, SLC9A6, BAG4, DMTN, USP15, TRPM7, RAB6C, LMTK3, UBR1, DCX,
ENAH, CYB5B, MYO18A, MBD5, CCDC88C, KTN1, HIPK2, CRTAC1, LRRN1, TLE5, PRPS1, ZYG11B, CACNA1A, LAMA2, PURB, ZMYM4, LCLAT1, UBR3, TTN, GNL2, B3GNT2, PRKDC, HACE1, HOPX, DNAJB14,
CCND2, AFF4, DNER, MBNL2, SMARCA2, HPF1, GIGYF1, CDCA7L, TM9SF4, CUL4B, SNRPF, TMF1, MED13, NIN, NOVA2, FRY, SRGAP3, MARCKS, GUF1, VMA21, HECTD4, KLHL1, OCRL, NUAK1, SH3RF1,
CFH, TXN, USP11, DYM, FNDC3A, TAB3, DMD, HYCC2, ACAT1, HIPK1, TUBB, BIVM-ERCC5, C1GALT1C1, USP10, USP6NL, PRPF8, RBMXL1, SPRED1, GOLIM4, CHD5, ENSG00000241489, NCOA2, CPLANE1, SCAI, BRD3,
SPTBN1, FOXJ3, UBE2N, SBF2, GTF2A1, RALA, DHX16, SLC35D1, ISG20L2, DOCK3, RHNO1, AUH, SPTAN1, AP2B1, ZNF407, ACTB, DDX1, CCDC88A, MTMR10, AP2M1, METTL17, SMARCAD1, CADM4, SOX11, EML5,
MAGI2, MAPK11, SNRNP200, COMMD3-BMI1, MDN1, KDM7A, FZD4, IQGAP1, AZI2, GATAD2B, CKAP5, MIA2, SLC4A8, LRPPRC, PDHB, SPPL2A, PICALM, CERS6, THNSL1, CEP57, CLPX, PAPSS1, HSP90B1, BIRC6, POU2F1,
PREP, MRPS33, USP32, OGFRL1, LAPTM4B, ANKRD46, KBTBD2, PLPPR4, NT5DC1, EDIL3, EDC3, ANK2, UCHL5, ADCY2, PRR14L, NKX3-2, ENSG00000289697, PKN2, PTPRJ, DGKB, ZSWIM6, BLTP3A, WDR44, USP33, TMEM163,
FCHO2, PSMD1, SF3B1, KDM1B, CEMIP2, STIM2, GPAT4, ATP1B3, ALK, PCDH8, MSL2, HTRA1, WDR70, RANBP2, PDK4, EIF3L, NAA50, ABCA5, SUPV3L1, BCL7A, USO1, SCN1A, DLGAP4, PLEKHM3, PHTF2,
DENR, SIPA1L1, PGBD2, PPM1G, ZBTB43, XRCC5, ATPAF1, ZFHX4, TTLL11, UBQLN1, CMTR1, CASQ2, TMEM168, RNF213, HOXA13, KLHL3, CCDC82, PNLIP, PCDH11X, RBM39, GPBP1L1, RFX5, MEF2C, PGRMC2, DHX8,
SH3GL2, SH3GLB1, ATRNL1, COP1, LARP1, ATL2, APH1A, PAMR1, ECPAS, RAB5A, RPEL1, STIL, CNNM4, PGAP1, LFNG, KDM5D, ENSG00000285130, ADAM22, CDK13, GABRG2, POMK, SUSD6, ERBIN, VPS29, SETD3,
TP53BP1, PLCG1, NPTN, RPE, SLC25A46, RAP1GAP2, G3BP1, ENSG00000290149, NT5C2, MARCHF7, APBB2, TMEM237, DIS3, MAP3K2, CHD7, MEX3A, SYN2, YWHAB, APEH, FAT4, SMIM13, MED12L, TSTD2, MYO5A, EEF1A1,
ZFAND5, OLA1, MSH2, FBXW7, BLMH, CDK17, TSPYL4, BDP1, CAND1, MAPK14, STT3B, PIGS, MYDGF, NEK9, UBE2J1, SON, RAB4A, SCAF8, NSD1, C5orf24, ERCC6L2, PARD3B, UGCG, CLIC4, SGSM3,
ATXN7L3B, BTAF1, NDUFS1, TIMP2, LARP4, IRS2, CDC42, ZNF507, UNC5C, IDI1, PIEZO2, ADAMTS9, YTHDF3, CPNE4, SYT16, CCNA2, UBE2K, NSL1, KLF9, GMPS, RGS7BP, MKLN1, ATXN10, ADNP, PDE8A,
WDR5, AFG3L2, TBC1D12, THAP11, RC3H2, ZEB2, CLCN6, PJA2, ASH1L, PTPRZ1, CLTC, EPHA6, ZNF804A, SPTB, DENND5B, TMEM248, MCF2, PTGIS, GABRB3, ENSG00000283761, RNF19A, PCDH17, ZFR, PAK3, PSMA4,
DR1, SCAMP3, NCEH1, AKAP11, ABCF1, PRRC2C, GUSB, CCNT1, PKD2, AKAP6, ID2, KLHL13, SLC23A2, PLPBP, CREB1, CUL3, KIF21A, MANEA, HK1, CAMK2A, HECTD1, SCN8A, NKAPD1, TMEM59, SRFBP1,
ABI2, ZFP14, TTLL5, MGAT5, SAV1, CBX5, RPSA, ARMCX1, METAP1, ZBTB26, NRXN1, SYNPR, USP7, MTCH1, CSE1L, KMT2B, AIG1, ARMCX3, SYNE1, NBEA, ZDHHC17, CSTF3, SNRPN, FMO5, ANKIB1,
SMC1A, MAGI1, TGFBRAP1, TOMM70, MAP1A, WDFY3, KLHL23, HGF, CNOT4, BTBD8, HBP1, TENT4B, SLC38A2, NAP1L3, LNPEP, CNOT6L, HNRNPL, WDR6, BCL11B, PLXNC1, ATP6V1E1, MRPL15, APBB1, CHD8, LMBRD2,
DST, ALDH5A1, YTHDF1, SCAMP1, ZDBF2, RMND5A, EPHB2, IGF1R, PIK3R1, SNURF, TRHDE, BACH2, ARG2, PAXBP1, KAT2B, GFPT1, GSKIP, NUMA1, FAM222B, DYNC1H1, NMNAT2, ABHD2, XPO1, MECR, ARIH1,
CD151, MAG, SLC4A3, H3C3, STRN, CLSTN3, KCTD11, NCOA1, ENSG00000284431, CLPTM1, XRN2, SNX2, DISP3, CDC42BPB, CDH10, SELENOF, ATIC, PKIA, SYDE2, MYCBP2, ADCYAP1, KCNC2, PPM1A, FMC1-LUC7L2, POLR3H,
CTSB, SLC9A7, HPS5, FAM177A1, RAB5B, IPO7, LCOR, ARFGEF1, SLC71A1, CTNNA2, PIGA, PREPL, CNOT1, IP6K1, PIK3CB, TSC22D2, HINFP, FIG4, GRB2, RO60, CDC50A, ANLN, DCUN1D4, IFT52, CIP2A,
PHLPP2, FEM1B, CALCOCO1, TRIM44, PRUNE1, PLXNA2, SRSF11, HOXA1, ZMYM2, SNX30, LAMC1, ENSG00000254673, SYNE2, RNF146, F2R, HLCS, DLG2, CDH2, ATP2B4, SCG2, APPBP2, ARHGAP29, ARF6, FNIP1, RAB3GAP1,
ARID1A, TRIP12, MAP1B, KCNJ10, COBLL1, GDAP1L1, UBE2D2, USP9X, LIMA1, KANSL1, MAP2K4, GOLGB1, NCOA7, FBXO11, CSGALNACT2, ELP2, SYT4, NCOA3, HOOK3, COG6, RHOB, DNAJC6, DHX15, CNTN2, ENSG00000255339,
PIP4K2C, LAMTOR5, ANXA1, UTP20, CDH13, MARCHF5, SGPP1, LUC7L2, UBE4A, PPA1, PIP4K2B, NR1D1, SAR1A, GPM6A, AGBL4, TET3, TMCC1, TMTC3, PDS5A, TSG101, EIF3M, ASAP2, NAPEPLD, BMI1, SLC25A3,
ERAL1, EXOC4, EDRF1, WDR11, PTPRR, DZIP3, PAF1, DMXL1, VLDLR, PRDX1, PKM, UNK, FNBP1, PPP1R15B, COPS3, PGM2, PAX6, BTBD10, SLC17A5, IDS, MINAR1, RIPOR1, TAOK1, ZBTB4, F8,
MXI1, GPM6B, MYO9A, ARFGEF3, DHX32, KPNA5, KMT2C, ADD2, YTHDC1, TENM3, ZNF711, POGZ, RNF139, PTPRO, CCN2, PTPN13, HRH3, PCLO, ENO1, GNPTAB, HEATR5B, CADM2, WNT5A, LDB2, EPRS1,
CLVS2, XPR1, HRK, EXOC2, EML4, PIK3R4, NACA2, RUNX1T1, CHMP5, NUCB1, RUFY3, SMAP1, KIDINS220, EPDR1, DYRK1A, BMS1, TECPR2, RPF2, BTBD1, MLLT10, UGP2, RAD51C, AK4, BSN, EPHA3,
BAG3, ACTR8, GAREM1, CHD2, MOB4, GSTM3, MALT1, GPCPD1, HSPE1-MOB4, CREBL2, NDUFB8, BIVM, GALNT2, CDC42BPA, BTF3L4, SDC1

microRNA: hsa-miR-144-5p
